# neuron spine

Organism: Homo sapiens
Source: Harmonizome dataset GO Cellular Component Annotations 2015
Set type: cellular component

A small membranous protrusion, often ending in a bulbous head and attached to the neuron by a narrow stalk or neck. (Gene Ontology, GO_0044309)

Genes (90):
ABL2, ACTN1, ACTN2, ADD1, ADORA1, ALS2, ANKS1B, APP, ARC, ARFGEF2, ARHGAP32, ARHGAP44, ARRB2, ASIC2, ATP1A2, CANX, CDK5R1, CNIH2, COMT, CRIPT, CTNND1, CTTN, CTTNBP2, DGKI, DLG4,
DNM3, DRD2, DRD4, DTNBP1, EEA1, EPHA4, FARP1, FBXO2, FMR1, FRMPD4, GIPC1, GPM6A, GRIA1, GRID2, GRID2IP, GRIN1, GRM3, GRM5, GSK3B, IGF2BP1, ITGB1, ITPKA, KCND2, KCNJ2, KCNN2,
LAMA2, LPAR1, LRRC4, LZTS1, MAP1B, MOB4, MTMR2, MYH10, MYL7, NEURL1, NOS1, NR1D1, NTRK2, OPHN1, P2RX2, P2RX3, P2RX4, P2RX6, PALMD, PPP1CA, PPP1R9A, PPP1R9B, PRKAR2B, PTEN, PTPRO,
RGS10, RGS14, SEPTIN11, SEZ6, SHANK1, SHANK2, SHANK3, SIPA1L1, SLC8A3, SLC9A6, STRN, STRN4, STX4, SYNDIG1, SYNPO

Link: http://amigo.geneontology.org/amigo/term/GO:0044309
